# Adrenal_gland (part 6 of 6)

Organism: Homo sapiens
Source: Enrichr library Jensen TISSUES
Set type: genes or proteins expressed in a tissue or cell type
Resource: http://tissues.jensenlab.org/

Genes, continued:
TADA1, TADA2A, TADA2B, TADA3, TAF1, TAF10, TAF11, TAF12, TAF13, TAF15, TAF1A, TAF1B, TAF1C, TAF1D, TAF1L, TAF2, TAF3, TAF4, TAF4B, TAF5, TAF5L, TAF6, TAF6L, TAF7, TAF8,
TAF9, TAF9B, TAFA2, TAFA3, TAFA4, TAFA5, TAFAZZIN, TAGAP, TAGLN, TAGLN2, TAGLN3, TAL1, TALDO1, TAMALIN, TAMM41, TANC1, TANC2, TANGO2, TANGO6, TANK, TAOK1, TAOK2, TAOK3, TAP1, TAP2,
TAPBP, TAPBPL, TAPT1, TARBP1, TARBP2, TARDBP, TARM1, TARS1, TARS2, TARS3, TAS1R1, TAS2R42, TASL, TASOR, TASOR2, TASP1, TAT, TATDN1, TATDN2, TATDN3, TAX1BP1, TAX1BP3, TBATA, TBC1D1, TBC1D10B,
TBC1D10C, TBC1D12, TBC1D13, TBC1D14, TBC1D15, TBC1D16, TBC1D17, TBC1D19, TBC1D2, TBC1D20, TBC1D21, TBC1D22A, TBC1D22B, TBC1D23, TBC1D24, TBC1D25, TBC1D26, TBC1D2B, TBC1D3, TBC1D30, TBC1D31, TBC1D32, TBC1D3B, TBC1D3C, TBC1D3F,
TBC1D3H, TBC1D4, TBC1D5, TBC1D7, TBC1D8, TBC1D8B, TBC1D9, TBC1D9B, TBCA, TBCB, TBCC, TBCCD1, TBCD, TBCE, TBCEL, TBCK, TBK1, TBKBP1, TBL1X, TBL1XR1, TBL1Y, TBL2, TBL3, TBP, TBPL1,
TBPL2, TBR1, TBX10, TBX18, TBX19, TBX2, TBX20, TBX21, TBX22, TBX3, TBX4, TBX5, TBXA2R, TBXAS1, TC2N, TCAF1, TCAF2, TCAIM, TCAP, TCEA1, TCEA2, TCEA3, TCEAL1, TCEAL2, TCEAL3,
TCEAL4, TCEAL5, TCEAL6, TCEAL7, TCEAL8, TCEAL9, TCEANC, TCEANC2, TCERG1, TCF12, TCF20, TCF21, TCF25, TCF3, TCF4, TCF7, TCF7L1, TCF7L2, TCFL5, TCHH, TCHHL1, TCHP, TCIM, TCIRG1, TCL1A,
TCL1B, TCN1, TCN2, TCOF1, TCP1, TCP10L, TCP10L2, TCP11L1, TCP11L2, TCTA, TCTN1, TCTN2, TCTN3, TDG, TDO2, TDP1, TDP2, TDRD1, TDRD10, TDRD12, TDRD15, TDRD3, TDRD5, TDRD7, TDRD9,
TDRKH, TDRP, TEAD1, TEAD2, TEAD3, TEAD4, TEC, TECPR1, TECPR2, TECR, TECTA, TEDC1, TEDC2, TEF, TEFM, TEK, TEKT1, TEKT2, TEKT4, TEKTIP1, TELO2, TENM1, TENM2, TENM3, TENM4,
TENT2, TENT4A, TENT4B, TENT5A, TENT5C, TENT5D, TEP1, TEPSIN, TERB1, TERB2, TERF1, TERF2, TERF2IP, TERT, TES, TESC, TESK1, TESK2, TESMIN, TESPA1, TET1, TET2, TET3, TEX10, TEX13B,
TEX14, TEX15, TEX19, TEX2, TEX22, TEX26, TEX261, TEX264, TEX29, TEX30, TEX35, TEX44, TEX47, TEX9, TF, TFAM, TFAP2B, TFAP2D, TFAP4, TFB1M, TFB2M, TFCP2, TFCP2L1, TFDP1, TFDP2,
TFE3, TFEB, TFEC, TFF3, TFG, TFIP11, TFPI, TFPI2, TFPT, TFR2, TFRC, TG, TGDS, TGFA, TGFB1, TGFB1I1, TGFB2, TGFB3, TGFBI, TGFBR1, TGFBR2, TGFBR3, TGFBRAP1, TGIF1, TGIF2,
TGIF2LX, TGIF2LY, TGM2, TGM3, TGM4, TGM5, TGM6, TGOLN2, TGS1, TH, THADA, THAP1, THAP10, THAP11, THAP12, THAP2, THAP3, THAP4, THAP5, THAP6, THAP7, THAP8, THAP9, THBD, THBS1,
THBS2, THBS3, THBS4, THEM4, THEM6, THEMIS, THEMIS2, THG1L, THNSL1, THNSL2, THOC1, THOC2, THOC3, THOC5, THOC6, THOC7, THOP1, THRA, THRAP3, THRB, THRSP, THSD1, THSD4, THSD7A, THSD7B,
THUMPD1, THUMPD2, THUMPD3, THY1, THYN1, TIA1, TIAL1, TIAM1, TIAM2, TICAM1, TICAM2, TIE1, TIFA, TIGAR, TIGD1, TIGD2, TIGD3, TIGD4, TIGD5, TIGD6, TIGD7, TIMCC, TIMD4, TIMELESS, TIMM10,
TIMM10B, TIMM13, TIMM17A, TIMM17B, TIMM21, TIMM22, TIMM23B, TIMM29, TIMM44, TIMM50, TIMM8A, TIMM8B, TIMM9, TIMMDC1, TIMP1, TIMP2, TIMP3, TIMP4, TINAG, TINAGL1, TINF2, TIPARP, TIPE1, TIPE2, TIPE3,
TIPIN, TIPRL, TIRAP, TJAP1, TJP1, TJP2, TJP3, TK1, TK2, TKFC, TKT, TKTL2, TLCD1, TLCD2, TLCD3A, TLCD3B, TLCD4, TLCD5, TLDC2, TLE1, TLE2, TLE3, TLE4, TLE5, TLE6,
TLK1, TLK2, TLN1, TLN2, TLNRD1, TLR1, TLR2, TLR3, TLR4, TLR5, TLR6, TLR7, TLR9, TLX2, TLX3, TM2D1, TM2D2, TM2D3, TM4SF1, TM4SF18, TM4SF4, TM4SF5, TM6SF1, TM7SF2, TM7SF3,
TM9SF1, TM9SF2, TM9SF3, TM9SF4, TMA16, TMA7, TMBIM1, TMBIM4, TMBIM6, TMC2, TMC3, TMC5, TMC6, TMC7, TMC8, TMCC1, TMCC2, TMCC3, TMCO1, TMCO4, TMCO6, TMED1, TMED10, TMED2, TMED3,
TMED4, TMED5, TMED6, TMED8, TMED9, TMEFF2, TMEM100, TMEM101, TMEM102, TMEM106A, TMEM106B, TMEM106C, TMEM107, TMEM108, TMEM109, TMEM11, TMEM114, TMEM115, TMEM116, TMEM117, TMEM119, TMEM120B, TMEM121, TMEM123, TMEM126A,
TMEM126B, TMEM127, TMEM128, TMEM129, TMEM130, TMEM131, TMEM131L, TMEM132A, TMEM132C, TMEM132D, TMEM134, TMEM135, TMEM138, TMEM139, TMEM140, TMEM141, TMEM143, TMEM144, TMEM145, TMEM147, TMEM14A, TMEM14B, TMEM14C, TMEM150A, TMEM150B,
TMEM150C, TMEM151A, TMEM151B, TMEM156, TMEM160, TMEM161A, TMEM161B, TMEM163, TMEM164, TMEM165, TMEM167A, TMEM167B, TMEM168, TMEM17, TMEM170A, TMEM170B, TMEM171, TMEM175, TMEM176A, TMEM176B, TMEM177, TMEM178A, TMEM179B, TMEM18, TMEM181,
TMEM182, TMEM183A, TMEM184B, TMEM184C, TMEM185A, TMEM186, TMEM187, TMEM190, TMEM192, TMEM196, TMEM198, TMEM200A, TMEM200C, TMEM201, TMEM203, TMEM204, TMEM205, TMEM208, TMEM209, TMEM212, TMEM213, TMEM214, TMEM215, TMEM216, TMEM217,
TMEM218, TMEM219, TMEM220, TMEM221, TMEM222, TMEM223, TMEM225, TMEM229B, TMEM230, TMEM231, TMEM232, TMEM233, TMEM234, TMEM235, TMEM237, TMEM242, TMEM243, TMEM245, TMEM248, TMEM25, TMEM252, TMEM253, TMEM254, TMEM255A, TMEM255B,
TMEM256, TMEM258, TMEM259, TMEM260, TMEM263, TMEM266, TMEM267, TMEM268, TMEM273, TMEM33, TMEM35A, TMEM35B, TMEM37, TMEM38A, TMEM38B, TMEM39A, TMEM39B, TMEM40, TMEM41A, TMEM41B, TMEM42, TMEM43, TMEM44, TMEM45A, TMEM45B,
TMEM47, TMEM50A, TMEM50B, TMEM51, TMEM52, TMEM52B, TMEM53, TMEM54, TMEM59, TMEM59L, TMEM60, TMEM61, TMEM62, TMEM63A, TMEM63B, TMEM63C, TMEM64, TMEM65, TMEM67, TMEM68, TMEM69, TMEM70, TMEM71, TMEM74, TMEM78,
TMEM79, TMEM80, TMEM81, TMEM82, TMEM86A, TMEM86B, TMEM87A, TMEM87B, TMEM88, TMEM8B, TMEM9, TMEM94, TMEM97, TMEM98, TMEM9B, TMF1, TMIE, TMIGD1, TMIGD2, TMLHE, TMOD1, TMOD2, TMOD3, TMOD4, TMPO,
TMPPE, TMPRSS11B, TMPRSS11F, TMPRSS12, TMPRSS13, TMPRSS15, TMPRSS3, TMPRSS4, TMPRSS6, TMPRSS7, TMSB10, TMSB4X, TMT1A, TMT1B, TMTC1, TMTC2, TMTC3, TMTC4, TMUB1, TMUB2, TMX1, TMX2, TMX3, TMX4, TNC,
TNFAIP1, TNFAIP2, TNFAIP3, TNFAIP6, TNFAIP8, TNFRSF10A, TNFRSF10B, TNFRSF10C, TNFRSF10D, TNFRSF11A, TNFRSF11B, TNFRSF12A, TNFRSF13B, TNFRSF14, TNFRSF17, TNFRSF19, TNFRSF1A, TNFRSF1B, TNFRSF21, TNFRSF25, TNFRSF6B, TNFSF10, TNFSF12, TNFSF13, TNFSF13B,
TNFSF14, TNFSF15, TNFSF18, TNFSF4, TNFSF8, TNFSF9, TNIK, TNIP1, TNIP2, TNIP3, TNK1, TNK2, TNKS, TNKS2, TNMD, TNN, TNNC1, TNNC2, TNNI1, TNNI3, TNNI3K, TNNT2, TNNT3, TNPO1, TNPO2,
TNPO3, TNR, TNRC18, TNRC6A, TNRC6B, TNRC6C, TNS1, TNS2, TNS3, TNS4, TNXB, TOB1, TOB2, TOE1, TOGARAM1, TOGARAM2, TOLLIP, TOM1, TOM1L1, TOM1L2, TOMM20, TOMM20L, TOMM22, TOMM34, TOMM40,
TOMM40L, TOMM5, TOMM6, TOMM7, TOMM70, TOP1, TOP1MT, TOP2A, TOP2B, TOP3A, TOP6BL, TOPAZ1, TOPBP1, TOPORS, TOR1A, TOR1AIP1, TOR1AIP2, TOR1B, TOR2A, TOR3A, TOR4A, TOX, TOX2, TOX3, TOX4,
TP53, TP53AIP1, TP53BP1, TP53BP2, TP53I11, TP53I13, TP53I3, TP53INP1, TP53INP2, TP53RK, TP53TG3C, TP63, TP73, TPBG, TPCN1, TPCN2, TPD52, TPD52L1, TPD52L2, TPD52L3, TPGS2, TPH1, TPH2, TPI1, TPK1,
TPM1, TPM2, TPM3, TPM4, TPMT, TPP1, TPP2, TPPP, TPPP2, TPPP3, TPR, TPRA1, TPRG1, TPRG1L, TPRKB, TPRN, TPRX1, TPSAB1, TPSD1, TPST1, TPST2, TPT1, TPX2, TRA2A, TRA2B,
TRABD, TRABD2A, TRADD, TRAF1, TRAF2, TRAF3, TRAF3IP2, TRAF3IP3, TRAF4, TRAF5, TRAF6, TRAF7, TRAFD1, TRAIP, TRAK1, TRAK2, TRAM1, TRAM1L1, TRAM2, TRANK1, TRAP1, TRAPPC1, TRAPPC10, TRAPPC11, TRAPPC12,
TRAPPC13, TRAPPC14, TRAPPC2, TRAPPC2L, TRAPPC3, TRAPPC4, TRAPPC5, TRAPPC6A, TRAPPC6B, TRAPPC8, TRAPPC9, TRARG1, TRAT1, TRDMT1, TRDN, TREH, TREM1, TREM2, TREML2, TREML4, TRERF1, TREX1, TRH, TRHDE, TRIAP1,
TRIB1, TRIB2, TRIB3, TRIM11, TRIM13, TRIM14, TRIM16, TRIM16L, TRIM17, TRIM2, TRIM21, TRIM22, TRIM23, TRIM24, TRIM25, TRIM26, TRIM27, TRIM28, TRIM29, TRIM3, TRIM32, TRIM33, TRIM35, TRIM37, TRIM38,
TRIM4, TRIM41, TRIM42, TRIM43, TRIM44, TRIM45, TRIM46, TRIM47, TRIM49C, TRIM5, TRIM50, TRIM52, TRIM54, TRIM55, TRIM56, TRIM58, TRIM59, TRIM60, TRIM61, TRIM62, TRIM64C, TRIM65, TRIM66, TRIM67, TRIM68,
TRIM69, TRIM7, TRIM71, TRIM72, TRIM8, TRIM9, TRIML1, TRIML2, TRIO, TRIOBP, TRIP10, TRIP11, TRIP12, TRIP13, TRIP4, TRIP6, TRIQK, TRIR, TRIT1, TRMO, TRMT1, TRMT10A, TRMT10B, TRMT10C, TRMT11,
TRMT112, TRMT13, TRMT1L, TRMT2A, TRMT2B, TRMT44, TRMT5, TRMT6, TRMT61A, TRMT61B, TRMT9B, TRMU, TRNAU1AP, TRNT1, TRO, TROAP, TRPA1, TRPC1, TRPC4AP, TRPC7, TRPM1, TRPM2, TRPM4, TRPM5, TRPM6,
TRPM7, TRPM8, TRPS1, TRPT1, TRPV2, TRPV4, TRPV5, TRPV6, TRRAP, TRUB1, TRUB2, TSACC, TSC1, TSC2, TSC22D1, TSC22D2, TSC22D3, TSC22D4, TSEN15, TSEN2, TSEN34, TSEN54, TSFM, TSG101, TSGA10,
TSHR, TSHZ1, TSHZ2, TSHZ3, TSKS, TSKU, TSLIG1, TSLIG2, TSLIG3A, TSLIG3B, TSLIG3C, TSN, TSNARE1, TSNAX, TSNAXIP1, TSPAN1, TSPAN11, TSPAN12, TSPAN13, TSPAN14, TSPAN15, TSPAN16, TSPAN17, TSPAN18, TSPAN19,
TSPAN2, TSPAN3, TSPAN31, TSPAN32, TSPAN33, TSPAN4, TSPAN5, TSPAN6, TSPAN7, TSPAN8, TSPAN9, TSPEAR, TSPO, TSPOAP1, TSPY10, TSPY2, TSPY4, TSPY8, TSPYL1, TSPYL2, TSPYL4, TSPYL5, TSR1, TSR2, TSR3,
TSSC4, TSSK3, TST, TSTD1, TSTD2, TTBK2, TTC1, TTC12, TTC13, TTC14, TTC16, TTC17, TTC19, TTC21A, TTC21B, TTC22, TTC23, TTC23L, TTC24, TTC27, TTC28, TTC29, TTC3, TTC31, TTC32,
TTC33, TTC36, TTC38, TTC39A, TTC39B, TTC39C, TTC4, TTC5, TTC7A, TTC7B, TTC8, TTC9, TTC9B, TTC9C, TTF1, TTF2, TTI1, TTI2, TTK, TTL, TTLL1, TTLL10, TTLL11, TTLL12, TTLL13,
TTLL2, TTLL4, TTLL5, TTLL6, TTLL7, TTLL8, TTLL9, TTN, TTPAL, TTR, TTYH1, TTYH2, TTYH3, TUB, TUBA1A, TUBA1B, TUBA1C, TUBA3C, TUBA3D, TUBA3E, TUBA4A, TUBA8, TUBAL3, TUBB, TUBB1,
TUBB2A, TUBB2B, TUBB3, TUBB4A, TUBB4B, TUBB6, TUBB8, TUBD1, TUBE1, TUBG1, TUBG2, TUBGCP2, TUBGCP3, TUBGCP4, TUBGCP5, TUBGCP6, TUFM, TUFT1, TULP2, TULP3, TULP4, TUSC1, TUSC2, TUSC3, TUT4,
TUT7, TVP23A, TVP23C, TWF1, TWF2, TWIST1, TWNK, TWSG1, TXLNA, TXLNB, TXLNG, TXN, TXN2, TXNDC11, TXNDC12, TXNDC15, TXNDC16, TXNDC17, TXNDC2, TXNDC5, TXNDC8, TXNDC9, TXNIP, TXNL1, TXNL4A,
TXNL4B, TXNRD1, TXNRD2, TXNRD3, TYK2, TYMP, TYMS, TYMSOS, TYRO3, TYROBP, TYSND1, TYW1, TYW2, TYW3, TYW5, U2AF1, U2AF1L4, U2AF2, U2SURP, UACA, UAP1, UAP1L1, UBA1, UBA2, UBA3,
UBA5, UBA52, UBA6, UBA7, UBAC1, UBAC2, UBALD1, UBALD2, UBAP1, UBAP2, UBAP2L, UBASH3B, UBB, UBC, UBE2A, UBE2B, UBE2C, UBE2D1, UBE2D2, UBE2D3, UBE2D4, UBE2E1, UBE2E2, UBE2E3, UBE2F,
UBE2G1, UBE2H, UBE2I, UBE2J1, UBE2J2, UBE2K, UBE2L3, UBE2L6, UBE2M, UBE2N, UBE2NL, UBE2O, UBE2Q1, UBE2Q2, UBE2QL1, UBE2R2, UBE2S, UBE2T, UBE2U, UBE2V1, UBE2V2, UBE2W, UBE2Z, UBE3A, UBE3B,
UBE3C, UBE3D, UBE4A, UBE4B, UBFD1, UBIAD1, UBL3, UBL4A, UBL4B, UBL5, UBL7, UBLCP1, UBN1, UBN2, UBOX5, UBP1, UBQLN1, UBQLN2, UBQLN4, UBR1, UBR2, UBR3, UBR4, UBR5, UBR7,
UBTD1, UBTD2, UBTF, UBXN1, UBXN10, UBXN11, UBXN2A, UBXN2B, UBXN4, UBXN6, UBXN7, UCHL1, UCHL3, UCHL5, UCK1, UCK2, UCKL1, UCMA, UCN, UCN3, UCP1, UCP2, UCP3, UEVLD, UFC1,
UFD1, UFL1, UFM1, UFSP1, UFSP2, UGCG, UGDH, UGGT1, UGGT2, UGP2, UGT1A4, UGT1A7, UGT2B10, UGT2B11, UGT2B28, UGT3A1, UGT3A2, UGT8, UHMK1, UHRF2, UIMC1, ULBP1, ULBP2, ULK1, ULK2,
ULK3, ULK4, UMODL1, UMODL1-AS1, UMPS, UNC119, UNC119B, UNC13A, UNC13B, UNC13C, UNC13D, UNC45A, UNC50, UNC5A, UNC5B, UNC5C, UNC5CL, UNC5D, UNC79, UNC80, UNC93A, UNC93B1, UNG, UNK, UPB1,
UPF1, UPF2, UPF3A, UPF3B, UPK1A, UPK1B, UPK3B, UPP1, UPRT, UQCC1, UQCC2, UQCC3, UQCC4, UQCC5, UQCC6, UQCR10, UQCR11, UQCRB, UQCRC1, UQCRC2, UQCRFS1, UQCRH, UQCRQ, URAD, URB1,
URB2, URGCP, URI1, URM1, UROC1, UROD, UROS, USB1, USE1, USF1, USF2, USF3, USH1C, USH1G, USH2A, USHBP1, USO1, USP1, USP10, USP11, USP12, USP13, USP14, USP15, USP16,
USP17L10, USP17L13, USP17L15, USP17L18, USP17L2, USP17L20, USP17L21, USP18, USP19, USP2, USP20, USP21, USP22, USP24, USP25, USP28, USP29, USP3, USP30, USP31, USP32, USP33, USP34, USP35, USP36,
USP37, USP38, USP39, USP4, USP40, USP42, USP43, USP44, USP45, USP46, USP47, USP48, USP49, USP5, USP50, USP53, USP54, USP6, USP6NL, USP7, USP8, USP9X, USP9Y, USPL1, UST,
UTP11, UTP14A, UTP14C, UTP15, UTP18, UTP20, UTP23, UTP25, UTP3, UTP4, UTP6, UTRN, UTS2, UTS2B, UVRAG, UVSSA, UXS1, UXT, VAC14, VAMP1, VAMP2, VAMP3, VAMP4, VAMP5, VAMP7,
VAMP8, VANGL1, VANGL2, VAPA, VAPB, VARS1, VARS2, VASH1, VASH2, VASN, VASP, VAT1, VAT1L, VAV1, VAV2, VAV3, VBP1, VCAM1, VCAN, VCF1, VCF2, VCL, VCP, VCPIP1, VCPKMT,
VCX, VCX2, VCX3A, VCX3B, VCY1B, VDAC1, VDAC2, VDAC3, VDR, VEGFA, VEGFB, VEGFC, VEGFD, VENTX, VEPH1, VEZF1, VEZT, VGF, VGLL4, VHL, VILL, VIM, VIP, VIPAS39, VIPR1,
VIRMA, VIT, VKORC1, VKORC1L1, VLDLR, VMA12, VMA21, VMA22, VMAC, VMO1, VMP1, VN1R2, VNN1, VNN2, VNN3P, VOPP1, VPREB3, VPS13A, VPS13B, VPS13C, VPS13D, VPS16, VPS18, VPS25, VPS26A,
VPS26B, VPS26C, VPS28, VPS29, VPS33A, VPS33B, VPS35, VPS35L, VPS36, VPS37A, VPS37B, VPS37C, VPS37D, VPS39, VPS41, VPS45, VPS4A, VPS4B, VPS50, VPS51, VPS52, VPS53, VPS54, VPS72, VPS8,
VPS9D1, VRK1, VRK2, VRK3, VRTN, VSIG1, VSIG10, VSIG10L, VSIG2, VSIG4, VSIG8, VSIR, VSNL1, VSTM1, VSTM2A, VSTM2L, VSTM4, VSTM5, VTA1, VTCN1, VTI1A, VTI1B, VWA1, VWA2, VWA3A,
VWA3B, VWA5A, VWA5B1, VWA5B2, VWA8, VWC2, VWC2L, VWCE, VWDE, VWF, VXN, WAC, WAPL, WARS1, WARS2, WAS, WASF1, WASF2, WASF3, WASH4P, WASHC2A, WASHC3, WASHC4, WASHC5, WASL,
WBP1, WBP11, WBP1L, WBP2, WBP4, WDCP, WDFY1, WDFY2, WDFY3, WDFY4, WDPCP, WDR1, WDR11, WDR12, WDR13, WDR17, WDR18, WDR19, WDR20, WDR24, WDR25, WDR26, WDR27, WDR3, WDR31,
WDR33, WDR35, WDR36, WDR37, WDR38, WDR4, WDR41, WDR43, WDR44, WDR45, WDR45B, WDR46, WDR47, WDR48, WDR49, WDR5, WDR53, WDR54, WDR55, WDR59, WDR5B, WDR6, WDR62, WDR64, WDR7,
WDR70, WDR72, WDR73, WDR74, WDR75, WDR77, WDR81, WDR82, WDR83, WDR83OS, WDR86, WDR87, WDR88, WDR89, WDR90, WDR91, WDR93, WDR97, WDSUB1, WDTC1, WEE1, WEE2, WFDC1, WFDC11, WFDC3,
WFDC5, WFDC8, WFIKKN1, WFIKKN2, WFS1, WHAMM, WHRN, WIF1, WIPF1, WIPF2, WIPF3, WIPI1, WIPI2, WIZ, WLS, WNK1, WNK2, WNK3, WNK4, WNT11, WNT16, WNT2, WNT4, WNT5B, WNT6,
WNT7A, WNT7B, WNT8A, WNT9A, WNT9B, WRAP53, WRAP73, WRN, WRNIP1, WSB1, WSB2, WSCD1, WSCD2, WTAP, WTIP, WWC1, WWC2, WWC3, WWOX, WWP1, WWP2, WWTR1, XAB2, XAF1, XAGE2,
XAGE3, XAGE5, XBP1, XDH, XG, XIAP, XIRP1, XIRP2, XK, XKR3, XKR4, XKR6, XKR8, XKR9, XKRX, XPA, XPC, XPNPEP1, XPNPEP2, XPNPEP3, XPO1, XPO4, XPO5, XPO6, XPO7,
XPOT, XPR1, XRCC1, XRCC3, XRCC4, XRCC5, XRCC6, XRN1, XRN2, XRRA1, XTBD1, XXYLT1, XYLB, XYLT1, XYLT2, YA011, YAE1, YAF2, YAP1, YARS1, YARS2, YBEY, YBX1, YBX2, YBX3,
YDJC, YEATS2, YEATS4, YES1, YG018, YI025, YI029, YIF1A, YIF1B, YIPF1, YIPF2, YIPF3, YIPF4, YIPF5, YIPF6, YIPF7, YJU2, YJU2B, YK019, YKT6, YLPM1, YME1L1, YO026, YOD1, YP010,
YP021, YPEL1, YPEL2, YPEL3, YPEL4, YPEL5, YQ037, YRDC, YS003, YT011, YTHDC1, YTHDC2, YTHDF1, YTHDF2, YU007, YWHAB, YWHAE, YWHAG, YWHAH, YWHAQ, YWHAZ, YY1, YY1AP1, YY2, ZAP70,
ZAR1L, ZBED1, ZBED10P, ZBED11, ZBED2, ZBED3, ZBED4, ZBED5, ZBED8, ZBED8L, ZBTB1, ZBTB10, ZBTB11, ZBTB14, ZBTB16, ZBTB17, ZBTB18, ZBTB2, ZBTB20, ZBTB21, ZBTB24, ZBTB25, ZBTB26, ZBTB3, ZBTB32,
ZBTB33, ZBTB34, ZBTB35, ZBTB37, ZBTB38, ZBTB39, ZBTB4, ZBTB40, ZBTB41, ZBTB42, ZBTB43, ZBTB44, ZBTB45, ZBTB46, ZBTB47, ZBTB48, ZBTB49, ZBTB5, ZBTB6, ZBTB7A, ZBTB7B, ZBTB7C, ZBTB8A, ZC2HC1A, ZC2HC1B,
ZC2HC1C, ZC3H10, ZC3H11A, ZC3H11D, ZC3H12A, ZC3H12C, ZC3H12D, ZC3H13, ZC3H14, ZC3H15, ZC3H18, ZC3H3, ZC3H4, ZC3H6, ZC3H7A, ZC3H7B, ZC3H8, ZC3HAV1, ZC3HAV1L, ZC3HC1, ZC4H2, ZCCHC10, ZCCHC12, ZCCHC14, ZCCHC17,
ZCCHC2, ZCCHC24, ZCCHC3, ZCCHC4, ZCCHC7, ZCCHC8, ZCCHC9, ZCRB1, ZCWPW1, ZCWPW2, ZDBF2, ZDHHC1, ZDHHC11, ZDHHC11B, ZDHHC12, ZDHHC13, ZDHHC14, ZDHHC15, ZDHHC16, ZDHHC17, ZDHHC18, ZDHHC19, ZDHHC2, ZDHHC20, ZDHHC21,
ZDHHC23, ZDHHC24, ZDHHC3, ZDHHC4, ZDHHC5, ZDHHC6, ZDHHC7, ZDHHC8, ZDHHC9, ZEB1, ZEB2, ZER1, ZFAND1, ZFAND2A, ZFAND2B, ZFAND3, ZFAND4, ZFAND5, ZFAND6, ZFAT, ZFC3H1, ZFHX2, ZFHX3, ZFHX4, ZFP1,
ZFP14, ZFP2, ZFP28, ZFP3, ZFP30, ZFP36, ZFP36L1, ZFP36L2, ZFP37, ZFP41, ZFP42, ZFP62, ZFP64, ZFP69, ZFP69B, ZFP82, ZFP90, ZFP91, ZFPL1, ZFPM1, ZFPM2, ZFR, ZFR2, ZFTRAF1, ZFX,
ZFYVE1, ZFYVE16, ZFYVE19, ZFYVE21, ZFYVE26, ZFYVE27, ZFYVE28, ZFYVE9, ZG16, ZG16B, ZGLP1, ZGPAT, ZHX1, ZHX2, ZHX3, ZIC1, ZIC3, ZIK1, ZIM3, ZKSCAN1, ZKSCAN2, ZKSCAN3, ZKSCAN4, ZKSCAN5, ZKSCAN7,
ZKSCAN8, ZMAT1, ZMAT2, ZMAT3, ZMAT5, ZMIZ1, ZMIZ2, ZMPSTE24, ZMYM1, ZMYM2, ZMYM3, ZMYM4, ZMYM5, ZMYND10, ZMYND11, ZMYND12, ZMYND19, ZMYND8, ZNF100, ZNF101, ZNF106, ZNF107, ZNF112, ZNF114, ZNF117,
ZNF12, ZNF121, ZNF124, ZNF132, ZNF133, ZNF134, ZNF135, ZNF136, ZNF138, ZNF14, ZNF140, ZNF141, ZNF142, ZNF143, ZNF146, ZNF148, ZNF154, ZNF155, ZNF157, ZNF16, ZNF160, ZNF165, ZNF169, ZNF17, ZNF174,
ZNF175, ZNF177, ZNF18, ZNF180, ZNF181, ZNF182, ZNF184, ZNF185, ZNF189, ZNF19, ZNF195, ZNF197, ZNF2, ZNF20, ZNF200, ZNF202, ZNF205, ZNF207, ZNF208, ZNF211, ZNF212, ZNF213, ZNF217, ZNF219, ZNF22,
ZNF222, ZNF223, ZNF226, ZNF227, ZNF229, ZNF23, ZNF230, ZNF232, ZNF233, ZNF235, ZNF236, ZNF239, ZNF24, ZNF248, ZNF25, ZNF250, ZNF251, ZNF254, ZNF256, ZNF257, ZNF263, ZNF264, ZNF266, ZNF267, ZNF268,
ZNF273, ZNF274, ZNF275, ZNF276, ZNF277, ZNF28, ZNF280A, ZNF280B, ZNF280C, ZNF280D, ZNF281, ZNF282, ZNF284, ZNF286A, ZNF287, ZNF292, ZNF296, ZNF3, ZNF30, ZNF300, ZNF302, ZNF304, ZNF311, ZNF317, ZNF318,
ZNF319, ZNF32, ZNF320, ZNF321P, ZNF322, ZNF324, ZNF326, ZNF329, ZNF331, ZNF333, ZNF334, ZNF335, ZNF337, ZNF33A, ZNF33B, ZNF34, ZNF341, ZNF343, ZNF345, ZNF346, ZNF347, ZNF35, ZNF354A, ZNF354B, ZNF354C,
ZNF358, ZNF362, ZNF365, ZNF366, ZNF367, ZNF37A, ZNF382, ZNF383, ZNF384, ZNF385A, ZNF385B, ZNF385D, ZNF391, ZNF394, ZNF395, ZNF396, ZNF397, ZNF398, ZNF404, ZNF407, ZNF408, ZNF41, ZNF410, ZNF414, ZNF415,
ZNF416, ZNF417, ZNF418, ZNF419, ZNF420, ZNF423, ZNF426, ZNF428, ZNF429, ZNF43, ZNF430, ZNF431, ZNF433, ZNF436, ZNF438, ZNF439, ZNF44, ZNF440, ZNF441, ZNF443, ZNF444, ZNF445, ZNF446, ZNF449, ZNF45,
ZNF451, ZNF454, ZNF460, ZNF461, ZNF462, ZNF467, ZNF468, ZNF470, ZNF471, ZNF473, ZNF474, ZNF479, ZNF48, ZNF480, ZNF483, ZNF484, ZNF485, ZNF487, ZNF488, ZNF490, ZNF492, ZNF493, ZNF496, ZNF497, ZNF500,
ZNF501, ZNF502, ZNF503, ZNF506, ZNF507, ZNF510, ZNF511, ZNF512, ZNF512B, ZNF513, ZNF514, ZNF516, ZNF517, ZNF518B, ZNF519, ZNF521, ZNF524, ZNF525, ZNF526, ZNF527, ZNF528, ZNF529, ZNF530, ZNF532, ZNF534,
ZNF536, ZNF540, ZNF541, ZNF543, ZNF544, ZNF546, ZNF547, ZNF548, ZNF549, ZNF550, ZNF551, ZNF552, ZNF554, ZNF555, ZNF557, ZNF558, ZNF559, ZNF560, ZNF561, ZNF562, ZNF563, ZNF565, ZNF566, ZNF567, ZNF568,
ZNF569, ZNF570, ZNF571, ZNF572, ZNF573, ZNF574, ZNF576, ZNF577, ZNF579, ZNF580, ZNF581, ZNF582, ZNF583, ZNF584, ZNF585A, ZNF585B, ZNF586, ZNF587, ZNF589, ZNF592, ZNF593, ZNF594, ZNF595, ZNF596, ZNF597,
ZNF598, ZNF599, ZNF600, ZNF605, ZNF606, ZNF607, ZNF608, ZNF609, ZNF610, ZNF611, ZNF613, ZNF614, ZNF615, ZNF616, ZNF618, ZNF619, ZNF620, ZNF621, ZNF622, ZNF623, ZNF624, ZNF626, ZNF627, ZNF628, ZNF629,
ZNF630, ZNF638, ZNF639, ZNF641, ZNF644, ZNF646, ZNF648, ZNF649, ZNF652, ZNF653, ZNF654, ZNF655, ZNF658, ZNF66, ZNF660, ZNF662, ZNF664, ZNF665, ZNF667, ZNF668, ZNF669, ZNF670, ZNF671, ZNF672, ZNF674,
ZNF675, ZNF676, ZNF677, ZNF678, ZNF680, ZNF681, ZNF682, ZNF683, ZNF684, ZNF687, ZNF688, ZNF689, ZNF69, ZNF691, ZNF692, ZNF695, ZNF696, ZNF697, ZNF7, ZNF70, ZNF700, ZNF701, ZNF703, ZNF704, ZNF705G,
ZNF706, ZNF707, ZNF708, ZNF709, ZNF709P, ZNF71, ZNF710, ZNF711, ZNF713, ZNF714, ZNF716, ZNF717, ZNF721, ZNF724, ZNF726, ZNF730, ZNF732, ZNF736, ZNF738, ZNF74, ZNF740, ZNF746, ZNF747, ZNF749, ZNF750,
ZNF75A, ZNF75D, ZNF76, ZNF763, ZNF764, ZNF765, ZNF766, ZNF768, ZNF77, ZNF770, ZNF772, ZNF773, ZNF774, ZNF775, ZNF776, ZNF777, ZNF778, ZNF780A, ZNF780B, ZNF781, ZNF782, ZNF783, ZNF784, ZNF785, ZNF786,
ZNF787, ZNF789, ZNF79, ZNF790, ZNF791, ZNF792, ZNF793, ZNF799, ZNF8, ZNF80, ZNF800, ZNF804A, ZNF804B, ZNF805, ZNF808, ZNF81, ZNF812P, ZNF813, ZNF814, ZNF816, ZNF821, ZNF827, ZNF83, ZNF830, ZNF831,
ZNF835, ZNF836, ZNF837, ZNF839, ZNF84, ZNF841, ZNF844, ZNF845, ZNF846, ZNF85, ZNF852, ZNF860, ZNF862, ZNF875, ZNF879, ZNF880, ZNF891, ZNF90, ZNF91, ZNF92, ZNF93, ZNF98, ZNFX1, ZNG1A, ZNG1B,
ZNG1E, ZNG1F, ZNHIT1, ZNHIT2, ZNHIT3, ZNHIT6, ZNRD2, ZNRF1, ZNRF2, ZNRF3, ZP1, ZP2, ZP3, ZP4, ZPBP, ZPBP2, ZPR1, ZRANB1, ZRANB2, ZRANB3, ZRSR2, ZRSR2P1, ZSCAN12, ZSCAN16, ZSCAN18,
ZSCAN2, ZSCAN20, ZSCAN21, ZSCAN22, ZSCAN23, ZSCAN25, ZSCAN29, ZSCAN30, ZSCAN31, ZSCAN32, ZSCAN4, ZSCAN5A, ZSCAN5B, ZSCAN5C, ZSCAN9, ZSWIM1, ZSWIM2, ZSWIM3, ZSWIM4, ZSWIM5, ZSWIM6, ZSWIM7, ZSWIM8, ZSWIM9, ZUP1,
ZW10, ZWILCH, ZWINT, ZXDA, ZXDB, ZXDC, ZYG11A, ZYG11B, ZYX, ZZEF1, ZZZ3
